peptidyl-threonine phosphorylation
Bos taurus, Gene Ontology annotations

The phosphorylation of peptidyl-threonine to form peptidyl-O-phospho-L-threonine.

Identifier: GO:0018107
Parent terms: is a protein phosphorylation
Aspect: biological process
Evidence codes: ISS sequence or structural similarity

Genes annotated directly (2):
- CDK1 (cyclin dependent kinase 1): involved in, ISS
- CDK10 (cyclin dependent kinase 10): involved in, ISS
